GO term: phosphodiesterase decapping endonuclease activity
Species: Bos taurus
Database: Gene Ontology annotations
Description: Catalysis of the removal of the cap from an unmethylated 5'-end capped RNA resulting in the release of the entire cap structure (GpppN) and a 5' monophosphorylated RNA.
Identifier: GO:1990174
Parent terms: is a RNA endonuclease activity producing 5'-phosphomonoesters, hydrolytic mechanism
Aspect: molecular function
Evidence codes: IBA biological aspect of ancestor; IEA electronic annotation

Genes annotated directly (2):
- NUDT16 (nudix hydrolase 16): enables, IEA; IBA
- NUDT12 (nudix hydrolase 12): enables, IEA
